Organism: Mus musculus
Source: Alliance of Genome Resources disease annotations
Evidence codes: IEA electronic annotation

Associated genes (1):
- Il10 (interleukin 10): marker via orthology, IEA based on IL10 (Hsa)

Disease: pericardial effusion
A pericardium disease that is characterized by an abnormal accumulation of fluid in the pericardial cavity.
Identifier: DOID:118
Synonyms: chylopericardium; chylopericardiums; pericardial effusions
Parent terms: is a pericardium disease
